Organism: Mus musculus
Source: Mouse Genome Informatics, Mammalian Phenotype annotations of single-gene genotypes

Genes whose perturbation gives this phenotype (49):
- Abcb11 (ATP-binding cassette, sub-family B member 11): Abcb11<tm1Wng>/Abcb11<tm1Wng> PMID:11172067
- Abcg2 (ATP binding cassette subfamily G member 2 (Junior blood group)): Abcg2<tm1.1Ssf>/Abcg2<tm1.1Ssf> PMID:23954234
- Acacb (acetyl-Coenzyme A carboxylase beta): Acacb<tm1Sjw>/Acacb<tm1Sjw> PMID:11283375
- Acta1 (actin alpha 1, skeletal muscle): Acta1<tm1Jll>/Acta1<tm1Jll> PMID:12138199
- Adcyap1 (adenylate cyclase activating polypeptide 1): Adcyap1<tm1Nms>/Adcyap1<tm1Nms> PMID:11579206
- Bcs1l (BCS1 homolog, ubiquinol-cytochrome c reductase complex chaperone): Bcs1l<tm1.1Levp>/Bcs1l<tm1.1Levp> PMID:21274865
- Cav1 (caveolin 1, caveolae protein): Cav1<tm1Mls>/Cav1<tm1Mls> PMID:22326219
- Cebpa (CCAAT/enhancer binding protein alpha): Cebpa<tm1Gjd>/Cebpa<tm1Gjd> PMID:7652557; Cebpa<tm1Kgx>/Cebpa<tm1Kgx> PMID:8798745; Cebpa<tm6Nerl>/Cebpa<tm6Nerl> PMID:17290224
- Cyth3 (cytohesin 3): Cyth3<tm2a(KOMP)Wtsi>/Cyth3<tm2a(KOMP)Wtsi> PMID:30837656
- Dgat2 (diacylglycerol O-acyltransferase 2): Dgat2<tm1Far>/Dgat2<tm1Far> PMID:14668353
- Dnajb9 (DnaJ heat shock protein family (Hsp40) member B9): Dnajb9<Gt(KST256)Byg>/Dnajb9<Gt(KST256)Byg> PMID:24336520
- Epm2aip1 (EPM2A interacting protein 1): Epm2aip1<Gt(BA0314)Wtsi>/Epm2aip1<Gt(BA0314)Wtsi> PMID:24142699
- Fabp3 (fatty acid binding protein 3, muscle and heart): Fabp3<Gt(XE705)Byg>/Fabp3<Gt(XE705)Byg> PMID:21044951
- Foxo1 (forkhead box O1): Foxo1<tm1Whb>/Foxo1<+> PMID:12219087
- Fstl3 (follistatin-like 3): Fstl3<tm1Alsc>/Fstl3<tm1Alsc> PMID:17229845
- Gbe1 (1,4-alpha-glucan branching enzyme 1): Gbe1<tm1.1Hoa>/Gbe1<tm1.1Hoa> PMID:21856731
- Gck (glucokinase): Gck<tm1Ts>/Gck<tm1Ts> PMID:7553875; Gck<Rgsc210>/Gck<Rgsc210> PMID:15102714; Gck<Rgsc392>/Gck<Rgsc392> PMID:15102714; 3 more
- Gckr (glucokinase regulatory protein): Gckr<tm1Bms>/Gckr<tm1Bms> PMID:10588736
- Gys2 (glycogen synthase 2): Gys2<tm1a(KOMP)Wtsi>/Gys2<tm1a(KOMP)Wtsi> PMID:23990365; Gys2<tm1.1Arte>/Gys2<tm1.1Arte> PMID:23990365
- Il6st (interleukin 6 signal transducer): Il6st<tm1Kish>/Il6st<tm1Kish> PMID:10205167
- Insr (insulin receptor): Insr<tm1Jja>/Insr<tm1Jja> PMID:8612577
- Klf15 (Kruppel-like transcription factor 15): Klf15<tm1Jain>/Klf15<tm1Jain> PMID:17403374
- Lmna (lamin A): Lmna<Gt(S7-1F1)Sor>/Lmna<Gt(S7-1F1)Sor> PMID:21818413
- Mad2l1bp (MAD2L1 binding protein): Mad2l1bp<tm1.2Itl>/Mad2l1bp<tm1.2Itl> PMID:27374329
- Mark3 (MAP/microtubule affinity regulating kinase 3): Mark3<tm1Hpw>/Mark3<tm1Hpw> PMID:20733003
- Mir122 (microRNA 122): Mir122<tm1.1Apts>/Mir122<tm1.1Apts> PMID:22820290
- Mrap (melanocortin 2 receptor accessory protein): Mrap<tm1.2Geno>/Mrap<tm1.2Geno> PMID:29879378
- Ninj2 (ninjurin 2): Ninj2<em1Cqxu>/Ninj2<em1Cqxu> PMID:36504350
- Opa3 (optic atrophy 3): Opa3<m1Votr>/Opa3<m1Votr> PMID:18222992
- Osmr (oncostatin M receptor): Osmr<tm1Mtan>/Osmr<tm1Mtan> PMID:24695736
- Pcca (propionyl-Coenzyme A carboxylase, alpha polypeptide): Pcca<tm1Tmiy>/Pcca<tm1Tmiy> PMID:11461925
- Pck1 (phosphoenolpyruvate carboxykinase 1, cytosolic): Pck1<tm1.2Mgn>/Pck1<tm1.2Mgn> PMID:10938127; Pck1<tm1Rwh>/Pck1<tm1Rwh> PMID:16300682
- Pdk4 (pyruvate dehydrogenase kinase, isoenzyme 4): Pdk4<tm1Rhar>/Pdk4<tm1Rhar> PMID:16606348
- Pex1 (peroxisomal biogenesis factor 1): Pex1<tm1.1Hrw>/Pex1<tm1.1Hrw> PMID:31207289
- Pex11b (peroxisomal biogenesis factor 11 beta): Pex11b<tm1Sjg>/Pex11b<tm1Sjg> PMID:12024045
- Pik3c2g (phosphatidylinositol-4-phosphate 3-kinase catalytic subunit type 2 gamma): Pik3c2g<tm1Ehi>/Pik3c2g<tm1Ehi> PMID:26100075
- Pik3cb (phosphatidylinositol-4,5-bisphosphate 3-kinase catalytic subunit beta): Pik3cb<tm1.1Ehi>/Pik3cb<tm1.1Ehi> PMID:18780892
- Plau (plasminogen activator, urokinase): Plau<tm1Mlg>/Plau<tm1Mlg> PMID:20466854
- Ppara (peroxisome proliferator activated receptor alpha): Ppara<tm1Gonz>/Ppara<tm1Gonz> PMID:9739042
- Ppp1r3c (protein phosphatase 1, regulatory subunit 3C): Ppp1r3c<tm1Ars>/Ppp1r3c<+> PMID:12727934
- Ppp1r3g (protein phosphatase 1, regulatory subunit 3G): Ppp1r3g<tm1Nju>/Ppp1r3g<tm1Nju> PMID:27815211
- Prkab2 (protein kinase, AMP-activated, beta 2 non-catalytic subunit): Prkab2<tm1.1Grst>/Prkab2<tm1.1Grst> PMID:20855892
- Sc5d (sterol-C5-desaturase): Sc5d<tm1Fdp>/Sc5d<tm1Fdp> PMID:12812989
- Slc30a10 (solute carrier family 30, member 10): Slc30a10<tm1.1Sommu>/Slc30a10<tm1.1Sommu> PMID:28461334
- Slu7 (SLU7 splicing factor homolog (S. cerevisiae)): Slu7<tm1a(KOMP)Wtsi>/Slu7<+> PMID:34170569
- Twist2 (twist basic helix-loop-helix transcription factor 2): Twist2<tm1(cre)Dor>/Twist2<tm1(cre)Dor> PMID:12553906
- Wdfy2 (WD repeat and FYVE domain containing 2): Wdfy2<tm1.1Wgz>/Wdfy2<tm1.1Wgz> PMID:32641353
- Whrn (whirlin): Whrn<wi>/Whrn<wi> PMID:5538400
- Zbtb20 (zinc finger and BTB domain containing 20): Zbtb20<tm1.1Wpjz>/Zbtb20<tm1.1Wpjz> PMID:19273596

Phenotype: decreased liver glycogen level
less than the normal concentration of a readily converted carbohydrate reserve in liver
Identifier: MP:0010398
Synonyms: decreased hepatic glycogen level; reduced hepatic glycogen level
Parent terms: is a decreased glycogen level; is a abnormal liver glycogen level
